Organism: Dictyostelium discoideum
Source: Gene Ontology annotations
Aspect: biological process
Evidence codes: IBA biological aspect of ancestor

Genes annotated directly (2):
- DDB_G0286627 (protein kinase, STE group): involved in, IBA
- tsuA (ULK family protein kinase): involved in, IBA

GO term: smoothened signaling pathway
The series of molecular signals generated as a consequence of activation of the transmembrane protein Smoothened.
Identifier: GO:0007224
Synonyms: hedgehog signaling pathway; smoothened signalling pathway
Parent terms: is a cell surface receptor signaling pathway
